# WAY-630946

Organism: Homo sapiens
Source: Probes & Drugs

Targets (4):
- TDP1 (tyrosyl-DNA phosphodiesterase 1): biochemical pActivity 5.5
- DNMT1 (DNA methyltransferase 1): biochemical pActivity 5.19
- L3MBTL1 (L3MBTL histone methyl-lysine binding protein 1): biochemical pActivity 5.45
- USP2 (ubiquitin specific peptidase 2): biochemical pActivity 4.55
